Organism: Homo sapiens
Source: Probes & Drugs

Targets (4):
- INSR (insulin receptor): inhibitor
- AURKA (aurora kinase A): cellular pActivity 6.67
- IGF1R (insulin like growth factor 1 receptor): inhibitor; drug target
- AURKB (aurora kinase B): cellular pActivity 6.57

Compound: KW-2450 free base
